# CCT241161

Organism: Homo sapiens
Source: Probes & Drugs

Targets (4):
- SRC (SRC proto-oncogene, non-receptor tyrosine kinase): inhibitor; biochemical pActivity 8.0
- RAF1 (Raf-1 proto-oncogene, serine/threonine kinase): inhibitor; biochemical pActivity 8.22
- BRAF (B-Raf proto-oncogene, serine/threonine kinase): inhibitor; biochemical pActivity 7.52; cellular pActivity 8.3
- LCK (LCK proto-oncogene, Src family tyrosine kinase): inhibitor; biochemical pActivity 8.52
